Organism: Mus musculus
Source: miEAA, miRTarBase mature

microRNAs (3):
mmu-miR-137-3p, mmu-miR-590-5p, mmu-miR-21a-5p

microRNA set: Rpp40
